presynapse
Rattus norvegicus, Gene Ontology annotations

The part of a synapse that is part of the presynaptic cell.

Identifier: GO:0098793
Synonyms: presynaptic terminal
Parent terms: is a cellular anatomical structure; part of synapse
Child terms with annotated genes: synaptic vesicle (330); presynaptic membrane (275); terminal bouton (131); axon terminus (246); presynaptic active zone (137); presynaptic endosome (13); presynaptic endocytic zone (17); presynaptic cytosol (52); presynaptic cytoskeleton (8)
Aspect: cellular component
Further genes annotated only to more specific terms: 609
Evidence codes: EXP inferred from experiment; IBA biological aspect of ancestor; IDA direct assay; IEA electronic annotation; IEP expression pattern; IMP mutant phenotype; ISO sequence orthology; ISS sequence or structural similarity; NAS non-traceable author statement

Genes annotated directly (153):
- Aak1 (AP2 associated kinase 1): is active in, IDA (part of hippocampal formation) PMID:11877461; IBA | located in, IEA
- Apba2 (amyloid beta precursor protein binding family A member 2): is active in, IDA PMID:20369384
- Apbb1: is active in, IDA (part of cerebral cortex) PMID:12843239; IDA (part of Schaffer collateral - CA1 synapse) PMID:16330549
- Appl1: is active in, IDA (part of hippocampal formation) PMID:21236345
- Arf6: is active in, IDA (part of hippocampal formation) PMID:26731518
- Arfgef2: is active in, IDA (part of glutamatergic synapse; part of hippocampal formation) PMID:15198677; IDA (part of GABA-ergic synapse; part of hippocampal formation) PMID:15198677
- Arhgap44 (Rho GTPase activating protein 44): located in, IDA PMID:23739967; IEA; ISO
- Atcay: located in, EXP PMID:19861499; IEA; ISO
- Baiap2 (BAR/IMD domain containing adaptor protein 2): located in, IDA PMID:15673667
- Bcl2l1: located in, IDA PMID:23792689
- Btbd8: located in, EXP PMID:29262337; IEA; ISO
- Cacnb4: is active in, IDA (part of hippocampal formation) PMID:10931840; IMP (part of hippocampal formation) PMID:10931840
- Cadps: is active in, IDA (part of glutamatergic synapse; part of cerebellum) PMID:14530279; IDA (part of cerebral cortex) PMID:14530279; IEP (part of glutamatergic synapse; part of cerebellum) PMID:14530279; IEP (part of cerebral cortex) PMID:14530279
- Capn1: is active in, IDA PMID:2843999
- Cask: is active in, IDA (part of glutamatergic synapse; part of brain) PMID:9660869
- Cd44: is active in, IDA (part of glutamatergic synapse; part of hippocampal formation) PMID:27798233
- Cdk5: located in, IMP (part of hippocampal neuron) PMID:23699505
- Cdk5r1: is active in, IDA (part of hippocampal formation) PMID:24254883; IEP (part of hippocampal formation) PMID:24254883
- Cnr1: located in, EXP PMID:16033894; IEA
- Cplx1: is active in, IDA (part of neocortex) PMID:10430466; IDA (part of hippocampal formation) PMID:10430466; IEA; ISO | located in, EXP PMID:7553862; IEA; ISO
- Cplx2: is active in, IDA (part of neocortex) PMID:10430466; IDA (part of cerebellum) PMID:10430466; IEA; ISO | located in, EXP PMID:15911881; EXP PMID:7654227; IEA
- Daam1: is active in, IDA (part of hippocampal formation) PMID:25897839; IEP (part of hippocampal formation) PMID:25897839
- Dbnl: is active in, IDA (part of glutamatergic synapse; part of hippocampal formation) PMID:11595038
- Dcx: is active in, IDA (part of glutamatergic synapse; part of hippocampal formation) PMID:33978223; IDA (part of GABA-ergic synapse; part of hippocampal formation) PMID:33978223
- Ddn: is active in, IDA (part of spinal cord) PMID:33524899
- Dgki: located in, EXP PMID:21119615; IEA
- Dlg4: located in, EXP PMID:8922396; IEA
- Dnajc5: is active in, IBA; IEA; ISO
- Dnm1: located in, IDA PMID:9238017; IEA
- Dnmbp: located in, IDA PMID:14506234
- Dpysl2: is active in, IDA (part of brain) PMID:19755421; IDA (part of spinal cord) PMID:19755421; IDA (part of hippocampal formation) PMID:19755421; IDA (part of dorsal root ganglion) PMID:19903690
- Drd4: located in, IDA PMID:11902112
- Epb41l1: is active in, IDA (part of parallel fiber to Purkinje cell synapse) PMID:17335044
- Exoc7: is active in, IDA (part of hippocampal formation) PMID:30374940; IEP (part of hippocampal formation) PMID:30374940
- Faah: is active in, IDA (part of cerebellum) PMID:15233753
- Flot1: is active in, IDA (part of cerebral cortex) PMID:12591123
- Fmr1: located in, ISS; ISO
- Gad2: is active in, IDA (part of GABA-ergic synapse; part of spinal cord) PMID:15844209 | located in, IDA PMID:20659561
- Gap43: is active in, IDA (part of dorsal plus ventral thalamus) PMID:16203100 | located in, ISO
- Gipc1: is active in, IDA (part of Schaffer collateral - CA1 synapse) PMID:16819522
- Git1: is active in, ISO | located in, EXP PMID:12473661; EXP PMID:12629171; EXP PMID:12695502; IEA
- Gna11: is active in, IDA PMID:17144906; IEP PMID:17144906; NAS PMID:17144906
- Gnaq: is active in, IDA PMID:17144906; IEP PMID:17144906; NAS PMID:17144906
- Gpm6a: is active in, IDA (part of parallel fiber to Purkinje cell synapse) PMID:10447243; IDA (part of glutamatergic synapse; part of cerebral cortex) PMID:10447243; IDA (part of glutamatergic synapse; part of cerebellum) PMID:10447243
- Grb2: is active in, IDA PMID:8022809; IEP PMID:8022809
- Gria2 (glutamate ionotropic receptor AMPA type subunit 2): located in, IDA PMID:21807099
- Grip1: located in, IDA PMID:26109571
- Grk2 (G protein-coupled receptor kinase 2): is active in, IDA (part of neocortex) PMID:1403099; IDA (part of striatum) PMID:1403099 | located in, IDA PMID:1403099; IEA
- Grk3: is active in, IDA (part of neocortex) PMID:1403099; IDA (part of striatum) PMID:1403099 | located in, IDA PMID:1403099; IEA
- Hap1: located in, EXP PMID:10924259; EXP PMID:9742138; IEA
- Haus8l2: is active in, IEA
- Hip1 (huntingtin interacting protein 1): is active in, IDA (part of glutamatergic synapse; part of hippocampal formation) PMID:16320245 | located in, ISO
- Hspa8: is active in, IDA (part of glutamatergic synapse; part of cerebral cortex) PMID:9878698; IDA (part of glutamatergic synapse; part of cerebellum) PMID:9878698; IEP (part of glutamatergic synapse; part of cerebral cortex) PMID:9878698; IEP (part of glutamatergic synapse; part of cerebellum) PMID:9878698; 2 more
- Htr2a: located in, EXP PMID:11960784; IEA
- Itga2: is active in, IDA (part of peripheral nervous system) PMID:15501602
- Itpr1 (inositol 1,4,5-trisphosphate receptor, type 1): is active in, IDA PMID:1311032; IDA (part of GABA-ergic synapse; part of cerebellum) PMID:1311032
- Itpr3: is active in, IDA PMID:10096607; IDA (part of amygdala) PMID:10096607; IDA (part of forebrain) PMID:10096607; IDA (part of olfactory cortex) PMID:10096607
- Kalrn: is active in, EXP (part of cerebral hemisphere) PMID:23622064; IDA (part of cerebral hemisphere) PMID:23622064
- Kif1a: located in, IDA PMID:12522103
- Kif21a: is active in, IDA (part of hippocampal formation) PMID:22442075; IMP (part of hippocampal formation) PMID:22442075
- Map1lc3b: is active in, IDA (part of hippocampal formation) PMID:31784514
- Mgll (monoglyceride lipase): is active in, IDA (part of amygdala) PMID:15233753; IDA (part of hippocampal formation) PMID:15233753; ISO
- Mrtfa: is active in, IDA (part of glutamatergic synapse; part of cerebral cortex) PMID:29335431; IEP (part of glutamatergic synapse; part of cerebral cortex) PMID:29335431
- Mrtfb: is active in, IDA (part of glutamatergic synapse; part of cerebral cortex) PMID:29335431; IEP (part of glutamatergic synapse; part of cerebral cortex) PMID:29335431
- Napa: is active in, IDA (part of brain) PMID:11718992; IEP (part of brain) PMID:11718992
- Napb: is active in, IDA (part of brain) PMID:11718992; IEP (part of brain) PMID:11718992
- Necab2: is active in, IDA (part of striatum) PMID:17689978
- Necap1: is active in, IDA PMID:16879712
- Nos1ap: is active in, IDA (part of glutamatergic synapse; part of hippocampal formation) PMID:20357130; IMP (part of glutamatergic synapse; part of hippocampal formation) PMID:20357130
- Npy2r: is active in, IDA (part of brainstem) PMID:29775703
- Ntrk2: is active in, IDA (part of glutamatergic synapse; part of hippocampal formation) PMID:31784514
- Ophn1: is active in, IDA (part of hippocampal formation) PMID:15034583 | located in, IEA; ISO
- Pdlim5 (PDZ and LIM domain 5): located in, EXP PMID:19900557; IEA
- Pfn1: is active in, IDA (part of Schaffer collateral - CA1 synapse) PMID:15654839; IDA (part of parallel fiber to Purkinje cell synapse) PMID:15654839
- Ppfibp2: is active in, EXP (part of cerebral hemisphere) PMID:23622064; IDA (part of cerebral hemisphere) PMID:23622064
- Ppp1ca: is active in, IDA (part of caudate-putamen) PMID:7724573
- Ppp1cc: is active in, IDA (part of caudate-putamen) PMID:7724573
- Ppp3cc: located in, IDA PMID:26627835
- Prkaca: is active in, IDA (part of neuromuscular junction) PMID:11716788 | located in, IMP PMID:17190793
- Prkn: is active in, IDA (part of midbrain) PMID:15480834; IDA (part of dorsal plus ventral thalamus) PMID:15480834; IDA (part of brainstem) PMID:15480834 | located in, IDA PMID:12000718; ISS; IEA; ISO
- Prrt2: located in, ISS; ISO
- Prss12: is active in, ISO | located in, IEA
- Ptn (pleiotrophin): is active in, IDA (part of cerebral cortex) PMID:7955321
- Ptprn2: is active in, IDA PMID:27630542
- Rab1a: is active in, EXP (part of cerebral hemisphere) PMID:23622064; IDA (part of cerebral hemisphere) PMID:23622064 | located in, IDA (part of hippocampal neuron) PMID:20926670
- Rab33b: is active in, EXP (part of cerebral hemisphere) PMID:20926670; EXP (part of hippocampal formation) PMID:20926670; IDA (part of cerebral hemisphere) PMID:20926670; IDA (part of hippocampal formation) PMID:20926670; 4 more
- Rab6a: is active in, EXP (part of cerebral hemisphere) PMID:20926670; IDA (part of cerebral hemisphere) PMID:20926670; IEP (part of cerebral hemisphere) PMID:20926670
- Rab6b: is active in, EXP (part of cerebral hemisphere) PMID:20926670; IDA (part of cerebral hemisphere) PMID:20926670; IEP (part of cerebral hemisphere) PMID:20926670
- Rab8b: is active in, EXP (part of cerebral hemisphere) PMID:20926670; IDA (part of cerebral hemisphere) PMID:20926670; IMP (part of cerebral hemisphere) PMID:20926670
- Rabac1: is active in, IDA (part of glutamatergic synapse; part of hippocampal formation) PMID:31074746
- Rapgef4 (Rap guanine nucleotide exchange factor 4): is active in, EXP (part of glutamatergic synapse; part of cerebral cortex) PMID:19734897; IDA (part of glutamatergic synapse; part of cerebral cortex) PMID:19734897
- Rmdn3: is active in, IDA (part of glutamatergic synapse; part of hippocampal formation) PMID:30841933; IEP (part of glutamatergic synapse; part of hippocampal formation) PMID:30841933
- Rnf138: is active in, IDA (part of glutamatergic synapse; part of cerebral cortex) PMID:28167673; IDA (part of forebrain) PMID:28167673; IEP (part of glutamatergic synapse; part of cerebral cortex) PMID:28167673; IEP (part of forebrain) PMID:28167673
- Rnf216: is active in, IDA (part of Schaffer collateral - CA1 synapse) PMID:24945773
- Rnf34: is active in, IDA (part of GABA-ergic synapse; part of cerebellum) PMID:25193658; IDA (part of GABA-ergic synapse; part of hippocampal formation) PMID:25193658
- Rogdi (rogdi atypical leucine zipper): is active in, EXP (part of cerebral hemisphere) PMID:23622064; IDA (part of cerebral hemisphere) PMID:23622064; IDA (part of hippocampal mossy fiber to CA3 synapse) PMID:29150638; IDA (part of hippocampal formation) PMID:29150638; 2 more | located in, IEA
- Rpl11: is active in, NAS PMID:15020595
- Rpl18 (ribosomal protein L18): is active in, NAS PMID:15020595
- Rplp0: is active in, NAS PMID:14532281
- Rps13: is active in, NAS PMID:15020595
- Rps27: is active in, EXP (part of glutamatergic synapse; part of brain) PMID:23622064; EXP (part of GABA-ergic synapse; part of brain) PMID:23622064; IDA (part of glutamatergic synapse; part of brain) PMID:23622064; IDA (part of GABA-ergic synapse; part of brain) PMID:23622064; 1 more
- Rps6 (ribosomal protein S6): is active in, IDA PMID:27764673; IDA (part of GABA-ergic synapse; part of hippocampal formation) PMID:27764673
- Rtn3: is active in, IDA (part of glutamatergic synapse; part of cerebral cortex) PMID:14746891
- Rtn4r: is active in, IDA (part of glutamatergic synapse; part of cerebral cortex) PMID:24966370
- Scrn1 (secernin 1): is active in, IDA (part of hippocampal formation) PMID:31441084
- Sdcbp: is active in, IDA (part of spinal cord) PMID:15276154; IDA (part of brainstem) PMID:15276154; IEP (part of spinal cord) PMID:15276154; IEP (part of brainstem) PMID:15276154
- Septin2: is active in, IDA PMID:21767234; IEP PMID:21767234
- Septin3: is active in, IDA (part of hippocampal formation) PMID:15485489; ISO | located in, ISO
- Septin5: is active in, ISO | located in, ISO
- Septin8: is active in, IDA (part of hippocampal formation) PMID:19196426 | located in, IEA
- Septin9 (septin 9): is active in, IDA PMID:21767234; IEP PMID:21767234
- Sgip1: is active in, IDA (part of cerebral cortex) PMID:26970018; IMP (part of cerebral cortex) PMID:26970018; ISO
- Sgta: is active in, IDA PMID:21151134; IEP PMID:21151134
- Sh3gl1: is active in, IDA (part of glutamatergic synapse; part of hippocampal formation) PMID:17088211; IBA
- Sh3gl2: is active in, IBA | located in, IDA PMID:11518713; EXP PMID:9341169; IEA
- Sh3gl3: is active in, IBA | located in, IDA PMID:15066995
- Shh: is active in, IDA (part of hippocampal mossy fiber to CA3 synapse) PMID:22446553; IDA (part of glutamatergic synapse; part of hippocampal formation) PMID:22446553
- Shroom4: is active in, IDA (part of glutamatergic synapse; part of hippocampal formation) PMID:28262662; IDA (part of GABA-ergic synapse; part of hippocampal formation) PMID:28262662
- Sipa1l2: is active in, IDA (part of glutamatergic synapse; part of hippocampal formation) PMID:31784514
- Slc1a1: located in, IDA (part of hippocampal neuron; part of CA1 field of hippocampus) PMID:10701825
- Slc29a1: is active in, IDA (part of dorsal root ganglion) PMID:16226730; IDA (part of spinal cord) PMID:16226730
- Slc2a4 (solute carrier family 2 member 4): is active in, IDA (part of hippocampal formation) PMID:28111082; IMP (part of hippocampal formation) PMID:28111082
- Slc32a1: located in, IDA PMID:10036231; IEA; ISO
- Slc4a8 (solute carrier family 4 member 8): located in, IDA (part of cerebral cortex; part of hippocampal formation; part of cerebellar cortex; part of brainstem) PMID:22102085; IEA; ISO
- Slc8a2: is active in, IBA | located in, ISO
- Slc9a6 (solute carrier family 9 member A6): is active in, IDA PMID:33372133; IMP PMID:33372133
- Snapin: is active in, IDA (part of glutamatergic synapse; part of hippocampal formation) PMID:20696250
- Snca: located in, IDA PMID:12000718
- Snx9: is active in, IDA (part of hippocampal formation) PMID:17681954
- Sphk1: is active in, ISO | located in, ISO
- Srcin1: is active in, IDA PMID:18662323; ISO | located in, IEA
- Srpk2: is active in, IDA (part of hippocampal formation) PMID:31671734
- Ston2: is active in, IDA (part of neocortex) PMID:16459302; IMP (part of neocortex) PMID:16459302
- Stxbp1: located in, IDA PMID:15869823
- Stxbp5: is active in, IDA (part of superior cervical ganglion) PMID:16186257; ISO
- Syn1: located in, EXP PMID:11685225; IEA; ISO
- Synj1: is active in, IDA (part of parallel fiber to Purkinje cell synapse) PMID:7982917; IBA | located in, IEA; ISO
- Synj2: is active in, IDA (part of brainstem) PMID:11498538; IBA | located in, IEA
- Syt11 (synaptotagmin 11): located in, IDA (part of excitatory synapse; part of hippocampal neuron; part of hippocampal neuron; part of inhibitory synapse) PMID:22960622
- Syt12 (synaptotagmin 12): located in, IDA PMID:17190793; IEA
- Tln2: is active in, IDA PMID:12422219
- Tnik: is active in, IDA (part of glutamatergic synapse; part of hippocampal formation) PMID:20838393
- Tprg1l: is active in, ISO | located in, ISO
- Ube2l3: located in, IDA PMID:12000718
- Unc13b: is active in, ISO | located in, IEA; ISO
- Unc13c: is active in, ISO | located in, IEA; ISO
- Vamp1: is active in, EXP (part of brain) PMID:24876496; IDA (part of brain) PMID:24876496; IEP (part of brain) PMID:24876496
- Vapb: is active in, IDA PMID:30841933; IDA (part of glutamatergic synapse; part of hippocampal formation) PMID:30841933; IEP PMID:30841933; IEP (part of glutamatergic synapse; part of hippocampal formation) PMID:30841933
- Vps16: is active in, IDA (part of brain) PMID:17027648; IEP (part of brain) PMID:17027648; IMP (part of brain) PMID:17027648
- Vps18: is active in, IDA (part of hippocampal formation) PMID:17027648; IEP (part of hippocampal formation) PMID:17027648
- Whrn (whirlin): located in, IDA PMID:12641734
- Ywhag: is active in, IDA (part of hippocampal formation) PMID:16982421
- Zfp804a: located in, IDA (part of cerebral cortex neuron) PMID:27837918

Genes annotated directly: located in, IEA (63):
AABR07001519.1, Adcy1, Adora2b, Adrb2, Ap1s2, Atg7, Baiap3, Best1, Cacna1f, Cacnb2, Calml3, Capn2, Cd24, Cdh2, Chrd, Chrna1, Chrna2, Chrna3, Chrna5, Chrnb3, Cln8, Crh, Diaph1, Dnm2, Efr3a,
Fbxl20, Fcho1, Fcho2, Fxr1, Fxr2, Grin3a, Grn, Gsk3b, Kcnj10, Lin7a, Lin7b, Lin7c, Mx1, Mx2, Myo5b, Nf1, Nlgn1, Nlgn3, Nog, Nr4a1, Nrn1, Pak1, Plekhg5, Pnoc, Rab15,
Reln, Rims4, Rph3al, Slc22a1, Slc22a3, Slc29a4, Slc5a7, Stxbp2, Stxbp3, Syt3, Usp5, Wnt7a, Xbp1

Genes annotated directly: is active in, IEA; ISO (19):
Ap1g1, Ap3d1, Bace1, Cap1, Cnrip1, Disc1, Dvl1, Kcnj8, Npy5r, Pfn2, Praf2, Rgs7bp, S1pr1, S1pr4, Sema7a, Septin6, Vps35, Vps52, Ywhah

Genes annotated directly: is active in, ISO (46):
- Pianp (PILR alpha associated neural protein)
- Chmp2a (charged multivesicular body protein 2A)
- Stx3 (syntaxin 3)
- Kcnj6 (potassium inwardly-rectifying channel, subfamily J, member 6)
- Bdnf (brain-derived neurotrophic factor)
- Eps15l1 (epidermal growth factor receptor pathway substrate 15-like 1)
- Dnm3 (dynamin 3)
- Ptk2b (protein tyrosine kinase 2 beta)
- Cntn6 (contactin 6)
- Fbxo45 (F-box protein 45)
- Ube2m (ubiquitin-conjugating enzyme E2M)
- Rgs7 (regulator of G-protein signaling 7)
- Thy1 (Thy-1 cell surface antigen)
- Dgkq (diacylglycerol kinase, theta)
- Trpc5 (transient receptor potential cation channel, subfamily C, member 5)
- Arpc2 (actin related protein 2/3 complex, subunit 2)
- Epha3 (Eph receptor A3)
- Cyth2 (cytohesin 2)
- Sumo2 (small ubiquitin-like modifier 2)
- Cd47 (Cd47 molecule)
- Napepld (N-acyl phosphatidylethanolamine phospholipase D)
- Ap1s1 (adaptor related protein complex 1 subunit sigma 1)
- Prune2 (prune homolog 2 with BCH domain)
- Cntnap2 (contactin associated protein 2)
- Bin1 (bridging integrator 1)
- Ap3b2 (adaptor related protein complex 3 subunit beta 2)
- Lingo1 (leucine rich repeat and Ig domain containing 1)
- Syt10 (synaptotagmin 10)
- S1pr3 (sphingosine-1-phosphate receptor 3)
- S1pr2 (sphingosine-1-phosphate receptor 2)
- S1pr5 (sphingosine-1-phosphate receptor 5)
- Amph (amphiphysin)
- Cdk5r2 (cyclin-dependent kinase 5 regulatory subunit 2)
- Slc24a2 (solute carrier family 24 member 2)
- Cadps2 (calcium dependent secretion activator 2)
- Septin4 (septin 4)
- Rpl22 (ribosomal protein L22)
- Kif1b (kinesin family member 1B)
- Crmp1 (collapsin response mediator protein 1)
- Lrfn2 (leucine rich repeat and fibronectin type III domain containing 2)
- Git2 (GIT ArfGAP 2)
- Gnb5 (G protein subunit beta 5)
- Kif2c (kinesin family member 2C)
- Cacnb1 (calcium voltage-gated channel auxiliary subunit beta 1)
- Gad1 (glutamate decarboxylase 1)
- Dstn (destrin, actin depolymerizing factor)

Genes annotated directly: located in, IEA; ISO (12):
- Cabp4 (calcium binding protein 4)
- Unc13a (unc-13 homolog A)
- Sv2a (synaptic vesicle glycoprotein 2a)
- Mettl5 (methyltransferase 5, N6-adenosine)
- Cyp46a1 (cytochrome P450, family 46, subfamily a, polypeptide 1)
- Smcr8 (SMCR8-C9orf72 complex subunit)
- Mme (membrane metallo-endopeptidase)
- Tbc1d24 (TBC1 domain family, member 24)
- C1ql1 (complement C1q like 1)
- Scrib (scribble planar cell polarity protein)
- Slc2a1 (solute carrier family 2 member 1)
- Gabbr1 (gamma-aminobutyric acid type B receptor subunit 1)

Genes annotated directly: located in, ISO (8):
- Syp (synaptophysin)
- Stx1b (syntaxin 1B)
- Bsn (bassoon (presynaptic cytomatrix protein))
- Snx1 (sorting nexin 1)
- Ano1 (anoctamin 1)
- App (amyloid beta precursor protein)
- Begain (brain-enriched guanylate kinase-associated)
- Slc17a6 (solute carrier family 17 member 6)

Genes annotated directly: located in, ISS; IEA; ISO (7):
- C9orf72 (C9orf72, member of C9orf72-SMCR8 complex)
- Gria1 (glutamate ionotropic receptor AMPA type subunit 1)
- Kcna1 (potassium voltage-gated channel subfamily A member 1)
- Rab3a (RAB3A, member RAS oncogene family)
- Slc4a10 (solute carrier family 4 member 10)
- Slc6a1 (solute carrier family 6 member 1)
- Slc6a17 (solute carrier family 6 member 17)
